Set: PMC10022194-12957 2022 2836 MOESM1 ESM.xlsx-up-regulated-Unnamed 3
Species: Homo sapiens
Database: Enrichr library Rummagene signatures
Study: PMC10022194
Set type: gene sets mined from supplementary tables of open-access papers
Resource: https://rummagene.com/

Labelled up (19):
CENPM CD86 CHST11 CD300A QTGAL DLGAP5 CENPH NRG1 FOXM1 SDS FIGN CDT1 LST1 GAL3ST4 TNFSF9 SLC41A2 SCD CENPF TIMD4
